Organism: Gallus gallus
Source: Gene Ontology annotations
Aspect: cellular component
Evidence codes: IEA electronic annotation

Genes annotated directly (1):
- CALCR: part of, IEA

GO term: amylin receptor complex 2
A G protein-coupled receptor complex that serves as a receptor for amylin polypeptide (AMY) and consists of a calcitonin receptor (CTR/CALCR) and a receptor activity-modifying protein (RAMP) 2. Amylin receptor complex 2 (AMY2) also serves as a receptor for adrenomedullin (AM/ADM).
Identifier: GO:0150057
Synonyms: AMY2 complex
Parent terms: is a amylin receptor complex
